Organism: Drosophila melanogaster
Source: Gene Ontology annotations
Aspect: biological process
Evidence codes: IDA direct assay; IMP mutant phenotype; TAS traceable author statement

Genes annotated directly (6):
- norpA (no receptor potential A): involved in, IMP PMID:18184564; IMP PMID:7759511; TAS PMID:8570597
- Gbeta76C (G protein beta subunit 76C): involved in, IDA PMID:16260498; IMP PMID:8015606
- stops (slow termination of phototransduction): involved in, IMP PMID:18184564
- trp (transient receptor potential): involved in, IDA PMID:10326683
- ninaE (neither inactivation nor afterpotential E): involved in, IMP PMID:7759511
- Galphaq (G protein alpha subunit q): involved in, IDA PMID:16260498; IMP PMID:18034157; IMP PMID:29158337; IMP PMID:7946351

GO term: phospholipase C-activating opsin-mediated signaling pathway
A phospholipase C-activating receptor G protein-coupled receptor signaling pathway that starts with an opsin being activated by a photon, and transmitting the signal through the Gq-mediated activation of phospholipase C (PLC). PLC hydrolyses phosphatidylinositol 4,5-bisphosphate (PIP2) into the second messengers inositol-1,4,5,-triphosphate (IP3) and diacylglycerol (DAG). The second messengers, including cGMP, activate channels that result in transmission of the light signal  through the synapses. Typical examples are rhabdomeric photoreceptors in the eyes of protostomes.
Identifier: GO:0030265
Parent terms: is a phospholipase C-activating G protein-coupled receptor signaling pathway; is a G protein-coupled opsin signaling pathway
